Organism: Mus musculus
Source: Mouse Genome Informatics, Mammalian Phenotype annotations of single-gene genotypes

Genes whose perturbation gives this phenotype (2):
- Vegfa (vascular endothelial growth factor A): Vegfa<tm1Pec>/Vegfa<tm1Pec> PMID:12539040
- Dync2h1 (dynein cytoplasmic 2 heavy chain 1): Dync2h1<b2b414Clo>/Dync2h1<b2b414Clo>

Further genes annotated to more specific terms (5):
- Cxcl16 (C-X-C motif chemokine ligand 16)
- b2b1941Clo
- b2b1117Clo
- Fuz (fuzzy planar cell polarity protein)
- Kif15 (kinesin family member 15)

Phenotype: aorta pulmonary collateral arteries
small ectopic arteries or arterial branches that connect the aorta, aortic branches and/or subclavian artery regions directly to the lung parenchyma, usually seen in conjunction with pulmonary atresia, ventricular septal defect (VSD) and/or closed ductus arteriosus
Identifier: MP:0010635
Synonyms: aorta-pulmonary collateral arteries; aortico-pulmonary collateral arteries; aorticopulmonary collateral arteries; aorto-pulmonary collateral arteries; aortopulmonary collateral artery; major aorto-pulmonary collateral arteries
Parent terms: is a abnormal aorta morphology; is a abnormal pulmonary artery morphology; is a abnormal lung vasculature morphology
Child terms with annotated genes: multiple major aortopulmonary collateral arteries (5)
